Gene list: PMC11247318__F1
Species: Homo sapiens
Database: Harmonizome dataset PFOCR Pathway Figure Associations 2024
Description: Action in lymphoma (Pathway Figure Optical Character Recognition, )
Study: PMC11247318
Link: https://pfocr.wikipathways.org/figures/PMC11247318__F1.html
Set type: pathway
Association: protein-pathway associations extracted from figures in published literature
Measurement: association by literature curation

Genes (7):
BTK CD19 CD28 IFNG LYN SYK TNF
